Organism: Mus musculus
Source: Gene Ontology annotations
Aspect: biological process
Evidence codes: IEA electronic annotation; ISO sequence orthology

Genes annotated directly: involved in, IEA; ISO (6):
- Rreb1 (ras responsive element binding protein 1)
- Enpp2 (ectonucleotide pyrophosphatase/phosphodiesterase 2)
- Vil1 (villin 1)
- Src (src proto-oncogene, non-receptor tyrosine kinase)
- Coro1c (coronin, actin binding protein 1C)
- Coro1b (coronin, actin binding protein 1B)

GO term: positive regulation of lamellipodium morphogenesis
Any process that activates or increases the frequency, rate or extent of lamellipodium morphogenesis.
Identifier: GO:2000394
Parent terms: is a positive regulation of developmental process; is a positive regulation of lamellipodium organization; is a regulation of lamellipodium morphogenesis
Regulates: positively regulates lamellipodium morphogenesis
